# adult antennal lobe projection neuron VA4 lPN

Organism: Drosophila melanogaster
Source: FlyBase phenotype annotations (phenotypic class, or the anatomical structure affected)

Adult uniglomerular antennal lobe projection neuron from the ALl1 dorsal hemilineage with dendrites that mainly innervate antennal lobe glomerulus VA4 (Bates et al., 2020). The axons of these neurons innervate a small area at the dorsoposterior edge of the lateral horn. There is around one of these per hemisphere, it fasciculates with the medial antennal lobe tract and it is cholinergic (Bates et al., 2020).

Genes whose perturbation gives this phenotype (1):
- caps (capricious): caps<C28fs> PMID:19915565

Identifier: FBbt:00007446
Synonyms: iACT (VA4); mALT (VA4); VA4 lPN; VA4_lPN
Parent terms: is a adult uniglomerular antennal lobe projection neuron lPN; is a adult olfactory projection neuron; is a antennal lobe projection neuron to mushroom body; is a adult antennal lobe projection neuron to lateral horn; is a adult cholinergic neuron; is a medial antennal lobe tract projection neuron
